microRNA set: HGS
Species: Homo sapiens
Database: miEAA, NPInter mature

microRNAs (8):
- hsa-miR-215-5p
- hsa-miR-502-5p
- hsa-miR-532-3p
- hsa-miR-142-3p
- hsa-miR-192-3p
- hsa-miR-501-3p
- hsa-miR-877-3p
- hsa-miR-384
